GO term: cell recognition
Species: Homo sapiens
Database: Gene Ontology annotations
Description: The process in which a cell in an organism interprets its surroundings.
Identifier: GO:0008037
Synonyms: recognition of surroundings by cell
Parent terms: is a cellular process
Child terms with annotated genes: phagocytosis, recognition (8); neuron recognition (42); cell-cell recognition (45)
Aspect: biological process
Evidence codes: IBA biological aspect of ancestor; IDA direct assay; IEA electronic annotation; ISS sequence or structural similarity; NAS non-traceable author statement; TAS traceable author statement

Genes annotated directly (9):
- NCR3 (natural cytotoxicity triggering receptor 3): involved in, TAS PMID:16304049
- CRTAM (cytotoxic and regulatory T cell molecule): involved in, IDA PMID:15811952; IBA; IEA
- VCAN (versican): involved in, TAS PMID:2583089
- CD226 (CD226 molecule): involved in, TAS PMID:16304049
- CD5 (CD5 molecule): involved in, NAS PMID:1711157
- CNTNAP3 (contactin associated protein family member 3): involved in, NAS PMID:12093160
- CLEC7A (C-type lectin domain containing 7A): involved in, IDA PMID:11567029
- PECAM1 (platelet and endothelial cell adhesion molecule 1): involved in, TAS PMID:1690453
- CADM1 (cell adhesion molecule 1): involved in, IDA PMID:15811952; IBA; IEA; ISS PMID:12826663

Further genes annotated to more specific terms (94):
- ADAM18 (ADAM metallopeptidase domain 18)
- ADAM2 (ADAM metallopeptidase domain 2)
- ADAM32 (ADAM metallopeptidase domain 32)
- ADGRB1 (adhesion G protein-coupled receptor B1)
- ALDOA (aldolase, fructose-bisphosphate A)
- AMIGO1 (adhesion molecule with Ig like domain 1)
- APP (amyloid beta precursor protein)
- ARHGAP35 (Rho GTPase activating protein 35)
- BSG (basigin (Ok blood group))
- CASP3 (caspase 3)
- CCL19 (C-C motif chemokine ligand 19)
- CCL21 (C-C motif chemokine ligand 21)
- CD209 (CD209 molecule)
- CD6 (CD6 molecule)
- CD81 (CD81 molecule)
- CD9 (CD9 molecule)
- CDK5R1 (cyclin dependent kinase 5 regulatory subunit 1)
- CLEC4M (C-type lectin domain family 4 member M)
- CNTN2 (contactin 2)
- CNTN4 (contactin 4)
- CNTN6 (contactin 6)
- CNTNAP2 (contactin associated protein 2)
- COLEC12 (collectin subfamily member 12)
- CRTAC1 (cartilage acidic protein 1)
- DCST1 (DC-STAMP domain containing 1)
- DCST2 (DC-STAMP domain containing 2)
- DSCAM (DS cell adhesion molecule)
- DSCAML1 (DS cell adhesion molecule like 1)
- EFNA5 (ephrin A5)
- EMB (embigin)
- EPHA3 (EPH receptor A3)
- EPHA4 (EPH receptor A4)
- EPHA5 (EPH receptor A5)
- EPHB2 (EPH receptor B2)
- EPHB3 (EPH receptor B3)
- FCN1 (ficolin 1)
- FCN2 (ficolin 2)
- FCN3 (ficolin 3)
- FER1L5 (fer-1 like family member 5)
- FETUB (fetuin B)
- FREY1 (Frey regulator of sperm-oocyte fusion 1)
- FUT3 (fucosyltransferase 3 (Lewis blood group))
- GAP43 (growth associated protein 43)
- IGLON5 (IgLON family member 5)
- IGSF9 (immunoglobulin superfamily member 9)
- IZUMO1 (izumo sperm-oocyte fusion 1)
- IZUMO1R (IZUMO1 receptor, JUNO)
- LY6K (lymphocyte antigen 6 family member K)
- MEGF8 (multiple EGF like domains 8)
- MSN (moesin)
- MYPN (myopalladin)
- NEXN (nexilin F-actin binding protein)
- NPTN (neuroplastin)
- NRCAM (neuronal cell adhesion molecule)
- NTM (neurotrimin)
- OPCML (opioid binding protein/cell adhesion molecule like)
- PALLD (palladin, cytoskeletal associated protein)
- PCDH12 (protocadherin 12)
- PCDHA7 (protocadherin alpha 7)
- PCDHB6 (protocadherin beta 6)
- PCSK4 (proprotein convertase subtilisin/kexin type 4)
- PLXND1 (plexin D1)
- PRF1 (perforin 1)
- PRSS37 (serine protease 37)
- PRSS55 (serine protease 55)
- ROBO1 (roundabout guidance receptor 1)
- ROBO2 (roundabout guidance receptor 2)
- ROBO3 (roundabout guidance receptor 3)
- ROBO4 (roundabout guidance receptor 4)
- RTN4 (reticulon 4)
- SCARB1 (scavenger receptor class B member 1)
- SEMA5A (semaphorin 5A)
- SPA17 (sperm autoantigenic protein 17)
- SPACA4 (sperm acrosome associated 4)
- SPACA6 (sperm acrosome associated 6)
- SPAM1 (sperm adhesion molecule 1)
- SPESP1 (sperm equatorial segment protein 1)
- SPPL2C (signal peptide peptidase like 2C)
- ST6GALNAC6 (ST6 N-acetylgalactosaminide alpha-2,6-sialyltransferase 6)
- TEX101 (testis expressed 101)
- TMEM81 (transmembrane protein 81)
- TNFRSF21 (TNF receptor superfamily member 21)
- TNN (tenascin N)
- TREM2 (triggering receptor expressed on myeloid cells 2)
- UBAP2L (ubiquitin associated protein 2 like)
- VDAC2 (voltage dependent anion channel 2)
- YWHAZ (tyrosine 3-monooxygenase/tryptophan 5-monooxygenase activation protein zeta)
- ZAN (zonadhesin)
- ZP1 (zona pellucida glycoprotein 1)
- ZP2 (zona pellucida glycoprotein 2)
- ZP3 (zona pellucida glycoprotein 3)
- ZP4 (zona pellucida glycoprotein 4)
- ZPBP (zona pellucida binding protein)
- ZPBP2 (zona pellucida binding protein 2)
